# GO0043584 nose development

Organism: Mus musculus
Source: miEAA, miRWalk GO mature

microRNAs (5):
mmu-miR-9-5p mmu-miR-425-5p mmu-let-7b-5p mmu-miR-340-5p mmu-miR-758-3p
